GO term: regulation of memory T cell differentiation
Species: Gallus gallus
Database: Gene Ontology annotations
Description: Any process that modulates the frequency, rate, or extent of memory T cell differentiation.
Identifier: GO:0043380
Synonyms: regulation of memory T lymphocyte differentiation; regulation of memory T-cell differentiation; regulation of memory T-lymphocyte differentiation
Parent terms: is a regulation of immune effector process; is a regulation of T cell differentiation; is a regulation of immune response
Regulates: regulates memory T cell differentiation
Child terms with annotated genes: positive regulation of memory T cell differentiation (1)
Aspect: biological process
Evidence codes: ISS sequence or structural similarity

Genes annotated directly (1):
- BCL6 (BCL6 transcription repressor): involved in, ISS PMID:15240675

Further genes annotated to more specific terms (1):
- PCK1 (phosphoenolpyruvate carboxykinase 1)
